# Clock controlled autophagy in bone metabolism

Organism: Homo sapiens
Source: Harmonizome dataset WikiPathways Pathways 2024
Set type: pathway
Association: protein-pathway associations from curated pathways
Measurement: association by literature curation

Genes (80):
- AKT1 (AKT serine/threonine kinase 1)
- AMBRA1 (autophagy and beclin 1 regulator 1)
- ARHGAP4 (Rho GTPase activating protein 4)
- ATG10 (autophagy related 10)
- ATG101 (autophagy related 101)
- ATG12 (autophagy related 12)
- ATG13 (autophagy related 13)
- ATG16L1 (autophagy related 16 like 1)
- ATG3 (autophagy related 3)
- ATG4C (autophagy related 4C cysteine peptidase)
- ATG5 (autophagy related 5)
- ATG7 (autophagy related 7)
- BCL2 (BCL2 apoptosis regulator)
- BECN1 (beclin 1)
- BHLHE40 (basic helix-loop-helix family member e40)
- BHLHE41 (basic helix-loop-helix family member e41)
- BMAL1 (basic helix-loop-helix ARNT like 1)
- BMP2 (bone morphogenetic protein 2)
- BMP3 (bone morphogenetic protein 3)
- BMP4 (bone morphogenetic protein 4)
- BMP5 (bone morphogenetic protein 5)
- BMP6 (bone morphogenetic protein 6)
- BMPR2 (bone morphogenetic protein receptor type 2)
- CALCA (calcitonin related polypeptide alpha)
- CHRD (chordin)
- CLOCK (clock circadian regulator)
- CRY1 (cryptochrome circadian regulator 1)
- CSF1 (colony stimulating factor 1)
- CTF1 (cardiotrophin 1)
- CTHRC1 (collagen triple helix repeat containing 1)
- CTSK (cathepsin K)
- DKK1 (dickkopf Wnt signaling pathway inhibitor 1)
- DRAM2 (DNA damage regulated autophagy modulator 2)
- EFNB2 (ephrin B2)
- FYCO1 (FYVE and coiled-coil domain autophagy adaptor 1)
- HMGB1 (high mobility group box 1)
- IGF1 (insulin like growth factor 1)
- IL3 (interleukin 3)
- IL6 (interleukin 6)
- JAK2 (Janus kinase 2)
- LAMP2 (lysosome associated membrane protein 2)
- LEP (leptin)
- LRP5 (LDL receptor related protein 5)
- MAP1LC3A (microtubule associated protein 1 light chain 3 alpha)
- MAP1LC3B (microtubule associated protein 1 light chain 3 beta)
- MEPE (matrix extracellular phosphoglycoprotein)
- MTOR (mechanistic target of rapamycin kinase)
- NFATC1 (nuclear factor of activated T cells 1)
- NOTCH1 (notch receptor 1)
- NPAS2 (neuronal PAS domain protein 2)
- NR1D2 (nuclear receptor subfamily 1 group D member 2)
- PER1 (period circadian regulator 1)
- PIK3C3 (phosphatidylinositol 3-kinase catalytic subunit type 3)
- PLEKHM1 (pleckstrin homology and RUN domain containing M1)
- PRKAA2 (protein kinase AMP-activated catalytic subunit alpha 2)
- PTH (parathyroid hormone)
- RB1CC1 (RB1 inducible coiled-coil 1)
- RORB (RAR related orphan receptor B)
- RUNX2 (RUNX family transcription factor 2)
- SEMA3A (semaphorin 3A)
- SEMA4D (semaphorin 4D)
- SERPINF1 (serpin family F member 1)
- SMAD1 (SMAD family member 1)
- SMAD4 (SMAD family member 4)
- SMAD5 (SMAD family member 5)
- SMAD9 (SMAD family member 9)
- SOST (sclerostin)
- SP7 (Sp7 transcription factor)
- SQSTM1 (sequestosome 1)
- TGFB1 (transforming growth factor beta 1)
- TNFRSF11A (TNF receptor superfamily member 11a)
- TNFRSF11B (TNF receptor superfamily member 11b)
- TNFSF11 (TNF superfamily member 11)
- TRAF6 (TNF receptor associated factor 6)
- TRAP1 (TNF receptor associated protein 1)
- ULK1 (unc-51 like autophagy activating kinase 1)
- VCP (valosin containing protein)
- WNT10B (Wnt family member 10B)
- WNT16 (Wnt family member 16)
- WNT5A (Wnt family member 5A)

Link: https://www.wikipathways.org/pathways/WP5205.html
